Organism: Homo sapiens
Source: Harmonizome dataset GO Biological Process Annotations
Set type: biological process
Association: gene-biological process associations from curated gene annotations
Measurement: association by literature curation

Genes (21):
- PHKB (phosphorylase kinase regulatory subunit beta)
- GYG2 (glycogenin 2)
- PGM1 (phosphoglucomutase 1)
- PYGM (glycogen phosphorylase, muscle associated)
- AGL (amylo-alpha-1,6-glucosidase and 4-alpha-glucanotransferase)
- GYG1 (glycogenin 1)
- MGAM (maltase-glucoamylase)
- PHKG2 (phosphorylase kinase catalytic subunit gamma 2)
- PGM2 (phosphoglucomutase 2)
- CHIA (chitinase acidic)
- CHIT1 (chitinase 1)
- CPS1 (carbamoyl-phosphate synthase 1)
- PHKA2 (phosphorylase kinase regulatory subunit alpha 2)
- PHKG1 (phosphorylase kinase catalytic subunit gamma 1)
- PHKA1 (phosphorylase kinase regulatory subunit alpha 1)
- G6PC1 (glucose-6-phosphatase catalytic subunit 1)
- GAA (alpha glucosidase)
- PYGL (glycogen phosphorylase L)
- ADRB1 (adrenoceptor beta 1)
- MANBA (mannosidase beta)
- PYGB (glycogen phosphorylase B)

Gene set: polysaccharide catabolic process
The chemical reactions and pathways resulting in the breakdown of a polysaccharide, a polymer of many (typically more than 10) monosaccharide residues linked glycosidically. (Gene Ontology, GO_0000272)
Link: http://amigo.geneontology.org/amigo/term/GO:0000272
